# PMC11309608-medi-103-e37207-s006.pdf-12-ZNF621_ZNF621

Organism: Homo sapiens
Source: Harmonizome dataset Rummagene Transcription Factor Associations 2026
Set type: transcription factor
Association: gene-transcription factor associations from automated text-mining of biomedical literature
Measurement: association by text-mining

Genes (10):
- EOMES (eomesodermin)
- SATB2 (SATB homeobox 2)
- ZNF841 (zinc finger protein 841)
- ZNF80 (zinc finger protein 80)
- NEUROD1 (neuronal differentiation 1)
- ZNF528 (zinc finger protein 528)
- ZNF621 (zinc finger protein 621)
- SNAI3 (snail family transcriptional repressor 3)
- ZNF546 (zinc finger protein 546)
- SAFB2 (scaffold attachment factor B2)

Study: PMC11309608
